positive regulation of insulin receptor signaling pathway
Mus musculus, Gene Ontology annotations

Any process that increases the frequency, rate or extent of insulin receptor signaling.

Identifier: GO:0046628
Synonyms: positive regulation of insulin receptor signalling pathway; up regulation of insulin receptor signaling pathway; up-regulation of insulin receptor signaling pathway; upregulation of insulin receptor signaling pathway
Parent terms: is a positive regulation of signal transduction; is a regulation of insulin receptor signaling pathway; is a positive regulation of cellular response to insulin stimulus
Regulates: positively regulates insulin receptor signaling pathway
Child terms with annotated genes: insulin receptor recycling (16)
Aspect: biological process
Evidence codes: IBA biological aspect of ancestor; IDA direct assay; IEA electronic annotation; IGI genetic interaction; IMP mutant phenotype; ISO sequence orthology; ISS sequence or structural similarity

Genes annotated directly (18):
- Adipor1 (adiponectin receptor 1): involved in, ISO; IEA
- C1qtnf12 (C1q and tumor necrosis factor related 12): acts upstream of or within, IDA PMID:22275362 | involved in, IBA
- Erfe (erythroferrone): involved in, IBA
- Gkap1 (G kinase anchoring protein 1): involved in, IMP PMID:25586176
- Igf2 (insulin-like growth factor 2): involved in, IBA; IEA; ISO
- Lep (leptin): involved in, ISO; IEA
- Nr1h4 (nuclear receptor subfamily 1, group H, member 4): involved in, IDA PMID:16446356
- Nucks1 (nuclear casein kinase and cyclin-dependent kinase substrate 1): acts upstream of or within, IMP PMID:24931609
- Osbpl8 (oxysterol binding protein-like 8): acts upstream of or within, IMP PMID:21441927 | involved in, IDA (occurs in cardiac muscle cell; part of positive regulation of D-glucose import across plasma membrane) PMID:23812417
- Prkcz (protein kinase C, zeta): involved in, ISS; ISO
- Ptpn11 (protein tyrosine phosphatase, non-receptor type 11): involved in, IEA; ISO
- Serpina12 (serine (or cysteine) peptidase inhibitor, clade A (alpha-1 antiproteinase, antitrypsin), member 12): acts upstream of or within, IMP PMID:22837305
- Sirt1 (sirtuin 1): involved in, ISS; IEA; ISO
- Snx5 (sorting nexin 5): involved in, IEA; ISO
- Sorbs1 (sorbin and SH3 domain containing 1): involved in, IDA PMID:11001060
- Sorl1 (sortilin-related receptor, LDLR class A repeats-containing): involved in, IMP PMID:27322061; IEA; ISO
- Tsc2 (TSC complex subunit 2): acts upstream of or within, IGI with Rps6kb1 PMID:15249583; IGI with Rps6kb2 PMID:15249583; IMP PMID:15249583
- Zbtb7b (zinc finger and BTB domain containing 7B): involved in, IMP PMID:29420538

Genes annotated directly: involved in, ISO (9):
Src Pak1 Mfn2 Marcks Ins1 Agt Ins2 Opa1 Irs1

Further genes annotated to more specific terms (15):
- Atp6v0a2 (ATPase, H+ transporting, lysosomal V0 subunit A2)
- Atp6v0b (ATPase, H+ transporting, lysosomal V0 subunit B)
- Atp6v0c (ATPase, H+ transporting, lysosomal V0 subunit C)
- Atp6v0d1 (ATPase, H+ transporting, lysosomal V0 subunit D1)
- Atp6v0e (ATPase, H+ transporting, lysosomal V0 subunit E)
- Atp6v1a (ATPase, H+ transporting, lysosomal V1 subunit A)
- Atp6v1c1 (ATPase, H+ transporting, lysosomal V1 subunit C1)
- Atp6v1d (ATPase, H+ transporting, lysosomal V1 subunit D)
- Atp6v1f (ATPase, H+ transporting, lysosomal V1 subunit F)
- Atp6v1g1 (ATPase, H+ transporting, lysosomal V1 subunit G1)
- Atp6v1h (ATPase, H+ transporting, lysosomal V1 subunit H)
- Ctsd (cathepsin D)
- Ide (insulin degrading enzyme)
- Ptpn1 (protein tyrosine phosphatase, non-receptor type 1)
- Ptpn2 (protein tyrosine phosphatase, non-receptor type 2)
